Organism: Macaca mulatta
Source: Gene Ontology annotations
Aspect: biological process
Evidence codes: IBA biological aspect of ancestor; IEA electronic annotation

Genes annotated directly (3):
- ARHGAP21 (Rho GTPase activating protein 21): involved in, IEA; IBA
- BORCS5 (BLOC-1 related complex subunit 5): involved in, IBA; IEA
- TUBA4A (tubulin alpha 4a): involved in, IEA

Further genes annotated to more specific terms (54):
ACTR10, ACTR1A, ACTR1B, AP3B1, AP3B2, AP3D1, AP3M1, AP3M2, AP3S1, ARMC10, ARMCX1, ARMCX2, ARMCX3, BICD1, BICD2, BICDL2, BLOC1S3, BLOC1S6, CLN3, DCTN2, DTNBP1, DYNC1I1, F6UKE7, FYCO1, HDAC6,
HIF1A, HSBP1, HTT, KIF16B, KIF1A, KIF1B, KIF1C, KIF5A, KIF5B, KIF5C, KIFC2, LOC703921, NDE1, NDEL1, NEFH, NEFL, PEX14, RAB1A, RHOT1, RHOT2, SNAPIN, SUN1, SUN2, SYBU, TMEM201,
TRAK1, TRAK2, TRIM46, VAMP7

GO term: organelle transport along microtubule
The directed movement of an organelle along a microtubule, mediated by motor proteins. This process begins with the attachment of an organelle to a microtubule, and ends when the organelle reaches its final destination.
Identifier: GO:0072384
Synonyms: microtubule-based organelle localization
Parent terms: is a transport along microtubule; is a establishment of organelle localization
Child terms with annotated genes: nuclear migration along microtubule (6); peroxisome transport along microtubule (1); vesicle transport along microtubule (31); mitochondrion transport along microtubule (18); minus-end-directed organelle transport along microtubule (2); plus-end-directed organelle transport along microtubule (1)
